microRNA set: Rragc
Species: Mus musculus
Database: miEAA, miRTarBase mature

microRNAs (5):
- mmu-miR-149-5p
- mmu-miR-223-3p
- mmu-miR-24-3p
- mmu-miR-26a-5p
- mmu-miR-340-5p
